regulation of nuclear cell cycle DNA replication
Bos taurus, Gene Ontology annotations

Any process that modulates the frequency, rate or extent of The DNA-dependent DNA replication that occurs in the nucleus of eukaryotic organisms as part of the cell cycle.

Identifier: GO:0033262
Synonyms: regulation of DNA replication involved in S phase; regulation of DNA replication involved in S-phase
Parent terms: is a regulation of cell cycle process; is a regulation of DNA-templated DNA replication
Regulates: regulates nuclear DNA replication
Child terms with annotated genes: positive regulation of nuclear cell cycle DNA replication (3)
Aspect: biological process
Evidence codes: IEA electronic annotation

Genes annotated directly (2):
- NUGGC (nuclear GTPase, germinal center associated): involved in, IEA
- DACH1 (dachshund family transcription factor 1): involved in, IEA

Further genes annotated to more specific terms (3):
- ATRX (ATRX chromatin remodeler)
- DBF4 (DBF4 zinc finger)
- DBF4B (DBF4 zinc finger B)
